Compound: PD129588
Species: Homo sapiens
Database: Probes & Drugs

Targets (5):
- CHRM1 (cholinergic receptor muscarinic 1): biochemical pActivity 7.11; cellular pActivity 6.04
- CHRM2 (cholinergic receptor muscarinic 2): biochemical pActivity 6.11; cellular pActivity 7.16
- CHRM3 (cholinergic receptor muscarinic 3): biochemical pActivity 8.8
- CHRM4 (cholinergic receptor muscarinic 4): biochemical pActivity 8.8
- CHRM5 (cholinergic receptor muscarinic 5): biochemical pActivity 8.8
